# endosome to lysosome transport of low-density lipoprotein particle

Organism: Mus musculus
Source: Gene Ontology annotations
Aspect: biological process
Evidence codes: IEA electronic annotation; IMP mutant phenotype; ISO sequence orthology; ISS sequence or structural similarity

The directed movement of low-density lipoprotein particle from endosomes to lysosomes.

Genes annotated directly (2):
- Arl8b (ADP-ribosylation factor-like 8B): involved in, ISS; IEA; ISO
- Tpcn2 (two pore segment channel 2): involved in, IMP PMID:25144390

Identifier: GO:0090117
Synonyms: endosome to lysosome transport of LDL
Parent terms: is a endosome to lysosome transport; is a vesicle-mediated cholesterol transport
